microRNA set: GO0006625 protein targeting to peroxisome
Species: Homo sapiens
Database: miEAA, miRWalk GO mature

microRNAs (14):
hsa-miR-22-3p, hsa-miR-221-3p, hsa-miR-149-5p, hsa-let-7b-5p, hsa-miR-1-3p, hsa-miR-320a-3p, hsa-miR-31-5p, hsa-miR-193b-3p, hsa-let-7c-5p, hsa-miR-505-5p, hsa-miR-155-5p, hsa-miR-124-3p, hsa-miR-25-3p, hsa-miR-30c-2-3p
